Disease: renal tubular transport disease
Species: Drosophila melanogaster
Database: Alliance of Genome Resources disease annotations
Description: Genetic defects in the selective or non-selective transport functions of the KIDNEY TUBULES.
Identifier: DOID:447
Synonyms: inborn renal tubular transport disorder; Kidney Tubular Transport, Inborn Error; Kidney Tubular Transport, Inborn Errors; Renal Tubular Transport Errors; renal tubular transport, inborn error; renal tubular transport, inborn errors
Parent terms: is a kidney disease; is a inherited metabolic disorder
Child terms with annotated genes: Gitelman syndrome (5); Liddle syndrome (9); Dent disease (2); renal hypomagnesemia 6 (1); renal hypomagnesemia 7, with or without dilated cardiomyopathy (1); hypophosphatemic nephrolithiasis/osteoporosis 2 (1); Donnai-Barrow syndrome (1); X-linked nephrolithiasis type I (1); iminoglycinuria (11); oculocerebrorenal syndrome (1); Fanconi syndrome (4); renal tubular acidosis (11); Bartter disease (5); pseudohypoaldosteronism (10); Renal Aminoacidurias (16); Familial Hypophosphatemia (4); renal glycosuria (2)
Evidence codes: IEA electronic annotation

Associated genes (5):
- ClC-c (Chloride channel-c): implicated via orthology, IEA based on Clcn5 (Rno)
- CG4459 (uncharacterized protein): implicated via orthology, IEA based on SLC22A12 (Hsa)
- CG4465 (uncharacterized protein): implicated via orthology, IEA based on SLC22A12 (Hsa)
- CG8778 (uncharacterized protein): implicated via orthology, IEA based on AUH (Hsa)
- CG44098 (uncharacterized protein): implicated via orthology, IEA based on SLC22A12 (Hsa)

Further genes annotated to more specific terms (69):
Irk3, CG10947, CG8785, Hecw, Su(dx), polyph, Vha100-1, Ndae1, CG13384, Mal-A1, Nach, RagC-D, CG43693, Ocrl, glo, Mal-A4, path, Ae2, ppk16, ppk28, sbm, sicily, Mal-A5, kel, uex,
mgl, CtsB, Mal-A8, Bcs1, Hnf4, Vha100-3, Amt, Mal-A6, Mal-B2, Vha100-4, Ncc69, Nep1, Mal-A2, Vha100-2, Nep4, ppk22, CG32081, NKCC, MAGE, ppk12, Cul3, CG43066, Nedd4, Vha100-5, CG10939,
CG16700, acs, Vha55, Mal-B1, Wnk, CG7888, CG4991, Mal-A3, Eaat1, CG32079, fray, Mal-A7, CAH1, CG10804, CG31145, ppk8, ClC-a, Mct1, Ctns
